Gene list: Nicolaides Baraitser syndrome
Species: Homo sapiens
Database: Enrichr library Rare Diseases AutoRIF ARCHS4 Predictions
Set type: genes associated with a disease
Resource: https://amp.pharm.mssm.edu/geneshot/

Genes (200):
RP3-403A15.5, PRPF8, ENAH, PLEKHA5, KDM5B, MAP1B, IQCF3, ADGRL1, PCM1, CEP192, SOX5, FUBP1, TNRC6A, SETD5, CHD7, MPDZ, KMT2C, TNKS, NREP, ZMIZ1, WNK2, DYNC1H1, CIT, ZNF532, ZNF704,
PRRC2B, TOP2B, SKIDA1, EFR3B, TULP4, PFN2, MAP2, TENM4, TNPO2, TP53BP1, VANGL2, POLE, ZNF286A, KIAA1549, DCHS1, LRP6, MACF1, CELSR3, MEIS2, EP400, MARCKSL1, AUTS2, CDK13, TRRAP, HACD3,
MYT1L, SREBF2, SPTAN1, HERC2, CLASP2, MTCL2, SZT2, POGZ, MYEF2, SFPQ, PTPRD, C14orf132, DPYSL5, PIK3R3, FZD3, TIA1, ZNF423, FAM171B, CKAP5, HECTD4, BICD1, ZNF714, LCOR, EPHA4, YEATS2,
ROBO1, EP300, CLASP1, FGF13, DCX, RERE, NF1, MORF4L1, LARP1, NUDT3, MACROH2A2, ANKRD17, HNRNPA1, NFIA, HNRNPDL, HNRNPA0, HNRNPH1, RPS4XP5, NLGN2, HNRNPA2B1, CYP46A1, USP22, SMARCC1, MAPK10, TTC3,
IFT81, CRMP1, NSD2, CXADR, LRCH2, SRGAP2, FNBP1L, ATRX, EHMT2, TRA2A, HDAC2, STOX2, KAT6B, CBX5, PHIP, KIF1B, ATXN2, GTF2I, AKT3, GLI3, PGAP1, SOX4, HUWE1, ILF3, ATN1,
NINL, PRR11, ETNK1, SLC39A10, YWHAE, SMARCC2, SBNO1, GATAD2B, RUFY3, RUNX1T1, ABI2, CCDC14, TCERG1, TCF4, NONO, PTPRS, DPYSL2, CENPI, KMT2A, MAGI1, NEO1, SRCAP, SRSF6, RSF1, PTPRG,
CORO2B, HNRNPU, TCAF1, QSER1, ZNF286B, LRRC49, CNTNAP2, RCOR2, SRRM2, MARCKS, YLPM1, CHD4, PSIP1, AGAP1, RTL6, UBXN7, ADGRL2, ADD2, MMS22L, HP1BP3, PDS5B, NBEA, TSC22D2, CDH2, MYH10,
AFDN, MSI2, ZNF462, TUB, ZNF609, SETBP1, HCFC1, CEP170, KALRN, ARID1B, ZMYM3, TUBB, MARCHF6, PTBP2, DPYSL3, NKTR, ADAM32, BCL9, SYNGAP1, STARD9, RBBP4, RAI1, AGO1, KIF21A, RBFOX2
